TG(22:6(4Z,7Z,10Z,13Z,16Z,19Z)/18:3(9Z,12Z,15Z)/22:6(4Z,7Z,10Z,13Z,16Z,19Z))[iso3]
Homo sapiens, Harmonizome dataset HMDB Metabolites of Enzymes

Link: http://www.hmdb.ca/metabolites/HMDB10558
Set type: metabolite
Association: protein-metabolite associations by manual literature curation
Measurement: association by literature curation

Genes (26):
APOC2, CEL, CES1, DGAT1, DGAT2, GPAT3, LIPC, LIPE, LIPF, LIPG, LPL, MGLL, MOGAT1, MOGAT2, MOGAT3, MTTP, P4HB, PLB1, PLIN4, PNLIP, PNLIPRP1, PNLIPRP2, PNLIPRP3, PNPLA2, PNPLA3,
PNPLA4
